# resistance to amorolfine

Organism: Schizosaccharomyces pombe
Source: PomBase single-locus phenotype annotations

An increased chemical resistance phenotype observed in the vegetative growth phase of the life cycle in which cells grow in the presence of a higher concentration of amorolfine than normal.

Genes whose perturbation gives this phenotype (170):
- acl2: acl2delta (deletion, cell growth assay) PMID:37787768
- acl4: acl4delta (deletion, cell growth assay) PMID:37787768
- adh1: adh1delta (deletion, cell growth assay) PMID:37787768
- adh4 (alcohol dehydrogenase Adh4): adh4delta (deletion, cell growth assay) PMID:37787768
- aga1: aga1delta (deletion, cell growth assay) PMID:37787768
- ain1: ain1delta (deletion, cell growth assay) PMID:37787768
- amk2: amk2delta (deletion, cell growth assay) PMID:37787768
- ams1: ams1delta (deletion, cell growth assay) PMID:37787768
- anp1: anp1delta (deletion, cell growth assay) PMID:37787768
- apl5: apl5delta (deletion, cell growth assay) PMID:37787768
- apl6: apl6delta (deletion, cell growth assay) PMID:37787768
- apm3: apm3delta (deletion, cell growth assay) PMID:37787768
- apn2: apn2delta (deletion, cell growth assay) PMID:37787768
- atp15: atp15delta (deletion, cell growth assay) PMID:37787768
- atp17: atp17delta (deletion, cell growth assay) PMID:37787768
- atp2: atp2delta (deletion, cell growth assay) PMID:37787768
- atp4: atp4delta (deletion, cell growth assay) PMID:37787768
- atp7 (F0-ATPase subunit D): atp7delta (deletion, cell growth assay) PMID:37787768
- avl9: avl9delta (deletion, cell growth assay) PMID:37787768
- azr1: azr1delta (deletion, cell growth assay) PMID:37787768
- bgl2: bgl2delta (deletion, cell growth assay) PMID:37787768
- bit61: bit61delta (deletion, cell growth assay) PMID:37787768
- bst1 (GPI inositol deacylase): bst1delta (deletion, cell growth assay) PMID:37787768
- btf3: btf3delta (deletion, cell growth assay) PMID:37787768
- cat1: cat1delta (deletion, cell growth assay) PMID:37787768
- cbp3: cbp3delta (deletion, cell growth assay) PMID:37787768
- cdt2: cdt2delta (deletion, cell growth assay) PMID:37787768
- cir2: cir2delta (deletion, cell growth assay) PMID:37787768
- cit1 (citrate synthase Cit1): cit1delta (deletion, cell growth assay) PMID:37787768
- cmc2: cmc1delta (deletion, cell growth assay) PMID:37787768
- coy1: coy1delta (deletion, cell growth assay) PMID:37787768
- cps3: cps3delta (deletion, cell growth assay) PMID:37787768
- cti1: cti1delta (deletion, cell growth assay) PMID:37787768
- cyc3: cyc3delta (deletion, cell growth assay) PMID:37787768
- cyp3: cyp3delta (deletion, cell growth assay) PMID:37787768
- dbp3: dbp3delta (deletion, cell growth assay) PMID:37787768
- dsc2: dsc2delta (deletion, cell growth assay) PMID:37787768
- emc10: emc10delta (deletion, cell growth assay) PMID:37787768
- emc7: emc7delta (deletion, cell growth assay) PMID:37787768
- ess1: ess1delta (deletion, cell growth assay) PMID:37787768
- etf2: etf2delta (deletion, cell growth assay) PMID:37787768
- fhl1: fhl1delta (deletion, cell growth assay) PMID:37787768
- fic1: fic1delta (deletion, cell growth assay) PMID:37787768
- fil1: fil1delta (deletion, cell growth assay) PMID:37787768
- gcn3: gcn3delta (deletion, cell growth assay) PMID:37787768
- gpc1: gpc1delta (deletion, cell growth assay) PMID:37787768
- hac1: hac1delta (deletion, cell growth assay) PMID:37787768
- ham1: ham1delta (deletion, cell growth assay) PMID:37787768
- hhf1: hhf1delta (deletion, cell growth assay) PMID:37787768
- hip4: hip4delta (deletion, cell growth assay) PMID:37787768
- hot15: hot15delta (deletion, cell growth assay) PMID:37787768
- hrp1: hrp1delta (deletion, cell growth assay) PMID:37787768
- ilv6: ilv6delta (deletion, cell growth assay) PMID:37787768
- ins1: ins1delta (deletion, cell growth assay) PMID:37787768
- knd1: knd1delta (deletion, cell growth assay) PMID:37787768
- lat1: lat1delta (deletion, cell growth assay) PMID:37787768
- ltc1: ltc1delta (deletion, cell growth assay) PMID:37787768
- ltv1: ltv1delta (deletion, cell growth assay) PMID:37787768
- mal3: mal3delta (deletion, cell growth assay) PMID:37787768
- mas5: mas5delta (deletion, cell growth assay) PMID:37787768
- med13: med13delta (deletion, cell growth assay) PMID:37787768
- mep33: mep33delta (deletion, cell growth assay) PMID:37787768
- mfc1: mfc1delta (deletion, cell growth assay) PMID:37787768
- mis20: mis20delta (deletion, cell growth assay) PMID:37787768
- mns1: mns1delta (deletion, cell growth assay) PMID:37787768
- mpd1: mpd1delta (deletion, cell growth assay) PMID:37787768
- mrt4: mrt4delta (deletion, cell growth assay) PMID:37787768
- mtd1: mtd1delta (deletion, cell growth assay) PMID:37787768
- mug151: mug151delta (deletion, cell growth assay) PMID:37787768
- mug170: mug170delta (deletion, cell growth assay) PMID:37787768
- mug20: mug20delta (deletion, cell growth assay) PMID:37787768
- mug24: mug24delta (deletion, cell growth assay) PMID:37787768
- mug73: mug73delta (deletion, cell growth assay) PMID:37787768
- mxr1: mxr1delta (deletion, cell growth assay) PMID:37787768
- nab3: nab3delta (deletion, cell growth assay) PMID:37787768
- nat1: nat1delta (deletion, cell growth assay) PMID:37787768
- nce101: nce101delta (deletion, cell growth assay) PMID:37787768
- ndk1: ndk1delta (deletion, cell growth assay) PMID:37787768
- nrm1 (protein nrm1): nrm1delta (deletion, cell growth assay) PMID:37787768
- omt2: omt2delta (deletion, cell growth assay) PMID:37787768
- otu2: otu2delta (deletion, cell growth assay) PMID:37787768
- pas4: pas4delta (deletion, cell growth assay) PMID:37787768
- pca1: pca1delta (deletion, cell growth assay) PMID:37787768
- pcr1: pcr1delta (deletion, cell growth assay) PMID:37787768
- pet801: pet801delta (deletion, cell growth assay) PMID:37787768
- pex6: pex6delta (deletion, cell growth assay) PMID:37787768
- pfl4: pfl4delta (deletion, cell growth assay) PMID:37787768
- plc1: plc1delta (deletion, cell growth assay) PMID:37787768
- plp1: plp1delta (deletion, cell growth assay) PMID:37787768
- pls1: pls1delta (deletion, cell growth assay) PMID:37787768
- pnc1: pnc1delta (deletion, cell growth assay) PMID:37787768
- png3 (protein Png3): png3delta (deletion, cell growth assay) PMID:37787768
- pop2: pop2delta (deletion, cell growth assay) PMID:37787768
- ptl2: ptl2delta (deletion, cell growth assay) PMID:37787768
- pxa1: pxa1delta (deletion, cell growth assay) PMID:37787768
- rec12: rec12delta (deletion, cell growth assay) PMID:37787768
- rip1: rip1delta (deletion, cell growth assay) PMID:37787768
- rnc1: rnc1delta (deletion, cell growth assay) PMID:37787768
- rpl1902: rpl1902delta (deletion, cell growth assay) PMID:37787768
- rpl2301: rpl2301delta (deletion, cell growth assay) PMID:37787768
- rpl2802: rpl2802delta (deletion, cell growth assay) PMID:37787768
- rpl302: rpl302delta (deletion, cell growth assay) PMID:37787768
- rpl3602: rpl3602delta (deletion, cell growth assay) PMID:37787768
- rpl3702: rpl3702delta (deletion, cell growth assay) PMID:37787768
- rpl3802: rpl3802delta (deletion, cell growth assay) PMID:37787768
- rpl39: rpl39delta (deletion, cell growth assay) PMID:37787768
- rpl4302: rpl4302delta (deletion, cell growth assay) PMID:37787768
- rpl502: rpl502delta (deletion, cell growth assay) PMID:37787768
- rpp203: rpp203delta (deletion, cell growth assay) PMID:37787768
- rps1002: rps1002delta (deletion, cell growth assay) PMID:37787768
- rps1201: rps1201delta (deletion, cell growth assay) PMID:37787768
- rps1402: rps1402delta (deletion, cell growth assay) PMID:37787768
- rps1701: rps1701delta (deletion, cell growth assay) PMID:37787768
- rps1801: rps1801delta (deletion, cell growth assay) PMID:37787768
- rps2601 (40S ribosomal protein eS26): rps2601delta (deletion, cell growth assay) PMID:37787768
- rps401: rps401delta (deletion, cell growth assay) PMID:37787768
- rps403: rps403delta (deletion, cell growth assay) PMID:37787768
- rps502: rps502delta (deletion, cell growth assay) PMID:37787768
- rrf1: rrf1delta (deletion, cell growth assay) PMID:37787768
- sap14: sap14delta (deletion, cell growth assay) PMID:37787768
- sea4: sea4delta (deletion, cell growth assay) PMID:37787768
- sft1: sft1delta (deletion, cell growth assay) PMID:37787768
- snd1: snd1delta (deletion, cell growth assay) PMID:37787768
- snt1: snt1delta (deletion, cell growth assay) PMID:37787768
- spe1: spe1delta (deletion, cell growth assay) PMID:37787768
- spn1: spn1delta (deletion, cell growth assay) PMID:37787768
- spn3 (mitotic septin Spn3): spn3delta (deletion, cell growth assay) PMID:37787768
- SPOM_SPAC11D3.01C (Con-6 family protein): SPAC11D3.01cdelta (deletion, cell growth assay) PMID:37787768
- SPOM_SPAC15A10.06: nhx1delta (deletion, cell growth assay) PMID:37787768
- SPOM_SPAC1687.17C: SPAC1687.17cdelta (deletion, cell growth assay) PMID:37787768
- SPOM_SPAC17A2.11: SPAC17A2.11delta (deletion, cell growth assay) PMID:37787768
- SPOM_SPAC1F5.03C: SPAC1F5.03cdelta (deletion, cell growth assay) PMID:37787768
- SPOM_SPAC22G7.03: SPAC22G7.03delta (deletion, cell growth assay) PMID:37787768
- SPOM_SPAC26H5.07C: SPAC26H5.07cdelta (deletion, cell growth assay) PMID:37787768
- SPOM_SPAC2C4.09: SPAC2C4.09delta (deletion, cell growth assay) PMID:37787768
- SPOM_SPAC3C7.04: SPAC3C7.04delta (deletion, cell growth assay) PMID:37787768
- SPOM_SPAC869.03C: SPAC869.03cdelta (deletion, cell growth assay) PMID:37787768
- SPOM_SPAC9.07C: SPAC9.07cdelta (deletion, cell growth assay) PMID:37787768
- SPOM_SPAP27G11.14C: SPAP27G11.14cdelta (deletion, cell growth assay) PMID:37787768
- SPOM_SPBC1105.01: SPBC1105.01delta (deletion, cell growth assay) PMID:37787768
- SPOM_SPBC1348.07: SPBC1348.07delta (deletion, cell growth assay) PMID:37787768
- SPOM_SPBC20F10.03: SPBC20F10.03delta (deletion, cell growth assay) PMID:37787768
- SPOM_SPBC27B12.07: SPBC27B12.07delta (deletion, cell growth assay) PMID:37787768
- SPOM_SPBC354.04 (uncharacterized protein): SPBC354.04delta (deletion, cell growth assay) PMID:37787768
- SPOM_SPBC8D2.18C: sah1delta (deletion, cell growth assay) PMID:37787768
- SPOM_SPBPB2B2.14C: SPBPB2B2.14cdelta (deletion, cell growth assay) PMID:37787768
- SPOM_SPBPB7E8.01: SPBPB7E8.01delta (deletion, cell growth assay) PMID:37787768
- SPOM_SPCC191.10: SPCC191.10delta (deletion, cell growth assay) PMID:37787768
- SPOM_SPCC1919.07: SPCC1919.07delta (deletion, cell growth assay) PMID:37787768
- SPOM_SPCC63.06: wdr89delta (deletion, cell growth assay) PMID:37787768
- SPOM_SPCC777.02: SPCC777.02delta (deletion, cell growth assay) PMID:37787768
- sqs2: sqs2delta (deletion, cell growth assay) PMID:37787768
- ssp2: ssp2delta (deletion, cell growth assay) PMID:37787768
- sty1: sty1delta (deletion, cell growth assay) PMID:37787768
- sur2 (sphingosine hydroxylase/sphingolipid delta-4 desaturase Sur2): sur2delta (deletion, cell growth assay) PMID:37787768
- tho3: tho3delta (deletion, cell growth assay) PMID:37787768
- tht2 (karyogamy protein Tht2): tht2delta (deletion, cell growth assay) PMID:37787768
- tim13: tim13delta (deletion, cell growth assay) PMID:37787768
- tip41: tip41delta (deletion, cell growth assay) PMID:37787768
- tma20 (RNA-binding protein Tma20): tma20delta (deletion, cell growth assay) PMID:37787768
- toe4: toe4delta (deletion, cell growth assay) PMID:37787768
- tpr1: tpr1delta (deletion, cell growth assay) PMID:37787768
- trm401: trm401delta (deletion, cell growth assay) PMID:37787768
- ubi1: ubi1delta (deletion, cell growth assay) PMID:37787768
- ubp11: ubp11delta (deletion, cell growth assay) PMID:37787768
- utp16: utp16delta (deletion, cell growth assay) PMID:37787768
- utr4: utr4delta (deletion, cell growth assay) PMID:37787768
- vsl1: vsl1delta (deletion, cell growth assay) PMID:37787768
- win1: win1delta (deletion, cell growth assay) PMID:37787768
- yip11: yip11delta (deletion, cell growth assay) PMID:37787768

Identifier: FYPO:0009066
Synonyms: resistance to amorolfine during vegetative growth; resistant to amorolfine
Parent terms: is a increased resistance to chemical during vegetative growth
